Relations of Homo sapiens ZNF665 in curated interaction databases, through Pathway Commons

ZNF665 interacts with NEK4 (IntAct/BioGRID) [PMID 25798074]; NR3C1 (BioGRID) [PMID 31182584].